ENDOPLASMIC RETICULUM-GOLGI INTERMEDIATE COMPARTMENT
Homo sapiens, Enrichr library COMPARTMENTS Curated 2025

Set type: proteins located in a subcellular compartment
Resource: https://compartments.jensenlab.org/Search

Genes (104):
ANPEP, AREG, ATP2A1, AZIN2, BET1, CA4, CALR, CD55, CD59, CLN8, CNIH1, CNIH2, CNIH3, CNIH4, COL7A1, COPG1, COPG2, CSNK1D, CTSC, CTSZ, DDHD2, ERGIC1, ERGIC2, ERP44, F5,
F8, FN1, FOLR2, FTCD, GALNT1, GJB2, GOLGA2, GOLGB1, GORASP1, GOSR2, GRIA1, HSPA5, INS, IST1, KDELR1, LAMP5, LMAN1, LMAN1L, LMAN2, LMAN2L, LRPAP1, MAN1A1, MCFD2, MGAT4A, MGAT4B,
MGAT4D, MOGAT1, MPPE1, NAT8, NUCB1, NUCB2, P4HB, PALS1, PDIA6, PLPP3, PROM1, PTGES2, PTPN2, RAB1B, RAB37, RGMB, SCYL1, SEC14L2, SEC14L3, SEC22B, SEC23IP, SERPINA1, SERPINH1, SLC35H1, SPPL3,
STING1, STX17, STX5, SURF4, TAPBP, TBC1D20, TGFA, TM6SF2, TMED1, TMED10, TMED2, TMED3, TMED4, TMED5, TMED6, TMED7, TMED9, TRAPPC5, TRIP11, UGGT1, UVRAG, VMA12, VMA22, VPS13B, WHAMM,
YIF1A, YIF1B, YKT6, ZDHHC9
